SYNM (Homo sapiens): relations recorded in curated interaction databases

SYNM interacts with AMPH (BioGRID) [PMID 8552632, 10748223, 17437541]; ARF5 (BioGRID) [PMID 35844135]; BMI1 (IntAct) [PMID 34316702]; CBL (BioGRID) [PMID 15872089]; CEP135 (IntAct/BioGRID) [PMID 26638075, 34079125, 35709258]; CEP43 (IntAct/BioGRID) [PMID 26496610]; CFTR (IntAct) [PMID 29924966]; COPS6 (IntAct/BioGRID) [PMID 21145461]; CSNK2A2 (IntAct/BioGRID) [PMID 26496610]; CT55 (IntAct/BioGRID) [PMID 26186194, 28514442, 33961781]; CTBP1 (IntAct) [PMID 31041561]; CUL4A (IntAct/BioGRID) [PMID 21145461]; DES (BioGRID/HPRD) [PMID 11353857, 33961781]; DISC1 (IntAct) [PMID 25447537]; DNAJB4 (IntAct/BioGRID) [PMID 26186194, 28514442, 33957083, 33961781]; DNAJC1 (BioGRID) [PMID 33957083]; DTNA (IntAct/BioGRID/HPRD) [PMID 11353857]; EMD (BioGRID) [PMID 34079125]; EP300 (BioGRID) [PMID 33742100]; ERBB2 (IntAct/BioGRID) [PMID 31980649]; ERBB3 (IntAct/BioGRID) [PMID 31980649]; ERBB4 (IntAct/BioGRID) [PMID 31980649]; FKBP8 (BioGRID) [PMID 32877691]; FLNC (IntAct) [PMID 25447537]; FOXO1 (BioGRID) [PMID 36964488].
SYNM interacts with GARRE1 (BioGRID) [PMID 29395067]; GFAP (BioGRID) [PMID 34079125]; GRB2 (BioGRID) [PMID 8552632, 17437541]; KIF14 (BioGRID) [PMID 31586073]; KRT19 (BioGRID) [PMID 34079125]; KRT8 (BioGRID) [PMID 34079125]; LZTS2 (BioGRID) [PMID 29395067]; MYC (BioGRID) [PMID 35013218]; NES (BioGRID) [PMID 33961781]; PACSIN1 (BioGRID) [PMID 17437541]; PHLPP1 (BioGRID) [PMID 33397691]; PIK3R1 (BioGRID) [PMID 17437541]; PKNOX1 (IntAct) [PMID 35914814]; PPP2R1A (BioGRID) [PMID 22337773]; PPP2R2B (BioGRID) [PMID 22337773]; PRPH (BioGRID) [PMID 34079125]; RNF43 (BioGRID) [PMID 34702444]; SH3GL2 (BioGRID) [PMID 17437541]; SKA1 (IntAct/BioGRID) [PMID 26496610]; SLFN11 (BioGRID) [PMID 33536335]; STIM1 (BioGRID) [PMID 34079125]; SYNC (IntAct/BioGRID) [PMID 28514442, 33961781]; SYNE3 (BioGRID) [PMID 34079125]; TNRC6A (BioGRID) [PMID 29395067]; TNRC6C (BioGRID) [PMID 29395067].
SYNM interacts with TRIM37 (BioGRID) [PMID 32908313]; TRIM67 (BioGRID) [PMID 36215168]; TTN (IntAct) [PMID 25447537]; UCHL1 (BioGRID) [PMID 32120844]; VIM (BioGRID) [PMID 34079125]; VIRMA (BioGRID) [PMID 29507755]; ZBTB18 (IntAct) [PMID 35800763]; ZYX (BioGRID) [PMID 34079125].